Organism: Schizosaccharomyces pombe
Source: Gene Ontology annotations
Aspect: cellular component
Evidence codes: IBA biological aspect of ancestor; ISO sequence orthology

Genes annotated directly (3):
- noc201 (Noc complex Noc2 family subunit): part of, IBA
- noc3: part of, ISO
- noc202 (Noc2-Noc3 complex subunit): part of, IBA

GO term: Noc2p-Noc3p complex
A heterodimer associated with 66S preribosomes; predominantly nucleoplasmic, but also locates to the nucleolus; involved in ribosomal large subunit biogenesis.
Identifier: GO:0030691
Parent terms: is a Noc complex; part of preribosome, large subunit precursor
